Organism: Rattus norvegicus
Source: Gene Ontology annotations
Aspect: biological process
Evidence codes: IBA biological aspect of ancestor; IEA electronic annotation; IEP expression pattern; IMP mutant phenotype; ISO sequence orthology; ISS sequence or structural similarity

Genes annotated directly (8):
- Cd24 (CD24 molecule): involved in, ISO; ISS PMID:8223854
- Cyba (cytochrome b-245 alpha chain): involved in, IEA; ISO
- Cybb (cytochrome b-245 beta chain): involved in, IEA; ISO
- Ncf1 (neutrophil cytosolic factor 1): acts upstream of or within, ISO | involved in, IMP PMID:12461526; IBA; IEA
- Ncf2 (neutrophil cytosolic factor 2): involved in, IEA
- Ncf4 (neutrophil cytosolic factor 4): involved in, IEA
- Prkcq (protein kinase C, theta): involved in, IEP PMID:10218646
- Slc11a1 (solute carrier family 11 member 1): acts upstream of or within, ISO

Further genes annotated to more specific terms (6):
- Lipa (lipase A, lysosomal acid type)
- Prdx2 (peroxiredoxin 2)
- Cybc1 (cytochrome b-245 chaperone 1)
- Mpo (myeloperoxidase)
- Trem2 (triggering receptor expressed on myeloid cells 2)
- Selenok (selenoprotein K)

GO term: respiratory burst
A phase of elevated metabolic activity, during which oxygen consumption increases; this leads to the production, by an NADH dependent system, of hydrogen peroxide (H2O2), superoxide anions and hydroxyl radicals.
Identifier: GO:0045730
Synonyms: metabolic burst; oxidative burst
Parent terms: is a metabolic process
Child terms with annotated genes: respiratory burst involved in defense response (7)
